mRNA cap methyltransferase RNMT:RAMAC complex
Macaca mulatta, Gene Ontology annotations

A protein complex that consists of RNA guanine-7 methyltransferase (RNMT) and RNA guanine-7 methyltransferase activating subunit (RAMAC) and is involved in mRNA cap methylation.

Identifier: GO:0160130
Parent terms: is a methyltransferase complex
Aspect: cellular component
Evidence codes: IEA electronic annotation

Genes annotated directly (1):
- RNMT (RNA guanine-7 methyltransferase): part of, IEA
